Organism: Pseudomonas aeruginosa PAO1
Source: Gene Ontology annotations
Aspect: biological process
Evidence codes: IBA biological aspect of ancestor; IEA electronic annotation

Genes annotated directly (3):
- PA3761: involved in, IEA; IBA
- fruA (PTS system fructose-specific transporter subunit IIBC): involved in, IEA; IBA
- PA4466 (phosphoryl carrier protein): involved in, IBA

Genes annotated directly: involved in, IEA (4):
ptsP, PA3760, fruI, ptsN

GO term: phosphoenolpyruvate-dependent sugar phosphotransferase system
The uptake and phosphorylation of specific carbohydrates from the extracellular environment; uptake and phosphorylation are coupled, making the PTS a link between the uptake and metabolism of sugars; phosphoenolpyruvate is the original phosphate donor; phosphoenolpyruvate passes the phosphate via a signal transduction pathway, to enzyme 1 (E1), which in turn passes it on to the histidine protein, HPr; the next step in the system involves sugar-specific membrane-bound complex, enzyme 2 (EII), which transports the sugar into the cell; it includes the sugar permease, which catalyzes the transport reactions; EII is usually divided into three different domains, EIIA, EIIB, and EIIC.
Identifier: GO:0009401
Parent terms: is a carbohydrate import across plasma membrane
